Organism: Homo sapiens
Source: Probes & Drugs

Targets (4):
- MAPK13 (mitogen-activated protein kinase 13): inhibitor; biochemical pActivity 5.39
- MAPK12 (mitogen-activated protein kinase 12): inhibitor; biochemical pActivity 6.03
- MAPK14 (mitogen-activated protein kinase 14): inhibitor; biochemical pActivity 10.0
- MAPK11 (mitogen-activated protein kinase 11): inhibitor; biochemical pActivity 9.7

Compound: compound 4e [PMID: 35546685]
